microRNA set: CUCUUUU
Species: Homo sapiens
Database: miEAA, miRBase Seed family mature

microRNAs (1):
- hsa-miR-130a-5p
